# cardiac myofibril

Organism: Rattus norvegicus
Source: Gene Ontology annotations
Aspect: cellular component
Evidence codes: IDA direct assay; IEA electronic annotation; ISO sequence orthology

A cardiac myofibril is a myofibril specific to cardiac muscle cells.

Genes annotated directly (6):
- Fkrp (fukutin related protein): is active in, ISO
- Cryab (crystallin, alpha B): located in, IDA PMID:9396443
- Tnni3 (troponin I3, cardiac type): located in, IEA; ISO
- Lmod2 (leiomodin 2): located in, IDA PMID:20685966
- Hspb1 (heat shock protein family B (small) member 1): located in, IDA PMID:9396443
- Myh7b (myosin heavy chain 7B): located in, IEA; ISO

Genes annotated directly: located in, ISO (4):
Des, Mybpc3, Myl2, Tnnt2

Identifier: GO:0097512
Parent terms: is a myofibril
